# PBX4 (PBX homeobox 4)

Organism: Homo sapiens
Source: ChIP-Atlas target genes
Method: ChIP-seq peaks within 5 kb of the transcription start site, averaged over public experiments; at most 1,000 genes are listed

Genes ranked by mean peak score (1000):
PKNOX1, DNM2, SPATC1L, HIBADH, WDR97, MAF1, ZSWIM3, ACOT8, USP54, SP2, NUMB, KDM4B, RFX1, FRMD6, ZNF564, GEM, BCAS3, FLAD1, DCAF4, UBE2J2, CYTH2, ATG9A, ANKZF1, PPP2R5E, RAB11B,
PABPN1, KHSRP, ST6GALNAC1, MMP13, DNAAF11, SESN1, RGS9, ZSWIM4, SPINK1, MAP1LC3B, FBXO31, ATG14, TIMM9, KIAA0586, CDH17, MRTFA, LRRC20, ZSWIM1, TMEM9, SMYD3, TMEM254, MED30, ZNF691, CCDC198, GDPD4,
ZNF443, RASSF8, FOXN3, SP1, COMMD5, MAFA, DKK1, PODNL1, DCAF15, SERTAD4, ESR2, BCAS1, TMEM150B, CREM, ABLIM3, GPR84, FASLG, LY6K, ZBTB10, TOM1L2, DRC3, DUX4, PWWP2A, TMEM247, KAT6B,
ACTR3C, FBXO32, GHR, NLK, PLEKHG3, ADAM20, FIGNL1, SIPA1L1, SIX3, PEX5L, GATAD2B, OR14A16, MAP3K7CL, NUP62, IL4I1, ATF5, KLRC2, MMP1, ANAPC11, TMEM218, ZNF655, CFAP144, BCL10, ZCCHC24, VEZF1,
SNX8, C14orf39, IL23R, ARHGAP40, XAB2, PFDN2, PCP2, NTSR1, NIT1, LNX1, RGS4, ABCA7, OXR1, NLRX1, EPGN, DISP1, CCNY, DCAF7, OR2C3, NBPF1, SPINK13, STMN2, MAJIN, CXCL8, NCOA2,
HEMK2, GOLGA6A, BBX, ZBTB32, VPS37B, LY96, SLC45A4, IP6K1, NIPAL4, RPA3, RPL26L1, ARHGEF18, ZNF441, MYO1F, DAGLB, PRDM10, SPRED2, ANKRD13D, ST3GAL1, PHC2, CALHM4, HEATR6, SLC25A42, NIPSNAP2, ZNF44,
DGKD, ZHX3, MIOS, SLC12A7, PLAU, ZC3H6, TBC1D10B, MYL11, SCN9A, ACSF2, RHOD, KDM7A, TPD52, WBP1, INO80B, ZFP36L1, RAB3A, SLA2, KLRC3, VSIG10, SPINK6, RASSF2, PLEKHH2, RPS11, PSCA,
SACK1A, HOXA4, ERAP1, CRYAB, C11orf52, EVI5L, HGH1, TMEM260, PPP1R3G, PCF11, MIPOL1, NFE2L1, PLCD1, DUSP13B, CLOCK, MGAT4A, FBH1, ANKRD16, CD36, PPFIBP1, IGFN1, MAP3K3, KLHL23, PF4, AHCYL1,
TMEM221, TMEM205, RAB3D, OR7G3, CCDC159, ST6GALNAC4, MIA3, LGALS3, CCDC30, MAB21L3, HHAT, COL13A1, RAPGEF5, C11orf86, GRB10, CAMTA1, SERPIND1, KRTAP4-6, SFTPD, MICAL2, SLC37A3, BACE2, GOLGA6D, PLA2G4E, NGDN,
STT3A, ASAP1, ANKK1, STRC, SLC26A7, PRIM2, TCERG1, PKNOX2, EPHX3, ZNF440, TMEM229B, MAP3K14, UGT2B10, ACVR1, MT1B, NUTM2E, MAP3K9, ZNF563, SIDT1, TFF1, EIF5AL1, SEC24C, PHLDB2, CNKSR1, CCDC192,
ZNF212, PTPRH, FADS2, FADS1, PCBP1, PLCXD2, EHBP1, CASD1, LRRFIP1, PIH1D1, KCNIP3, CHD6, ALDH16A1, PCNX3, MAP3K11, LRCH4, FBXO24, L3HYPDH, JKAMP, CCNH, GOLGA6C, WFDC6, ECSIT, TNFRSF18, SALL4,
GABARAPL2, CBX6, SAMD4A, LOC100130520, CD300H, RIOX1, CIDEC, CCDC196, TXNRD1, NEMF, TGFB2, ZNF141, ZNF654, CGGBP1, TPM4, BIRC7, EIF5A2, CSGALNACT2, C18orf63, TM4SF4, SLC35H1, KCNJ15, IWS1, H4C7, H4C6,
FANCF, SCN2B, MACROH2A2, ZNF620, RPL29, PLGLB2, PLGLB1, INAVA, TSLP, TNFSF18, S100A6, RPS24, POLR3A, PHLPP1, WBP11, C12orf60, VSIG2, HSF5, GATAD2A, ZNF704, PGLS, NUDT13, DEPP1, AIFM2, PARD6B,
ERCC2, SYTL2, PDZK1, NACAD, MAP3K20, CCDC88B, BAHCC1, TRAK2, STRADB, FRMD5, CST3, CIDEA, ZNF430, STAMBP, ZNF724, NPB, CGN, GJB4, BAZ1A, RNF19A, PXK, SCARB1, ZNF251, HDGFL3, ZNF823,
LINC02902, BCL2A1, TOMM40L, MNAT1, APOA2, CEBPE, TMEM71, ZNF398, WFDC12, TES, SUFU, SPATA46, SLITRK6, CARHSP1, C1orf226, ACTR1A, TEX2, EFR3A, RCAN3, UHRF1, NACA, MYPN, LIMS4, LIMS3, PSG11,
MTPAP, IL17RC, PRDX6, PTK2, SOS2, HHLA2, HEXB, AKT3, PLCD3, FAM111B, ACBD4, PTHLH, HSPA5, ACTR3, RIOX2, UBP1, PSMC6, HACD2, SGMS2, IL10RB, ATF3, SCHIP1, FHIT, ANKHD1-EIF4EBP3, ANKHD1,
MYO9B, HAUS8, ZNF799, TRHR, SEPTIN9, OSBPL2, SCGB2A2, C1QTNF1, ACYP2, GUCA1B, GOLGA6B, SH2D6, GIP, SH3BP5L, CUEDC1, PGAP2, KCNMA1, KCNK15, CD55, AKAP9, ZNF248, LIMK2, KRT32, JMJD1C, COA8,
BAG5, PAX9, OR4E2, OR4E1, NRIP3, SPMIP3, RHPN1, PLAAT4, LDHAL6A, OSBP, MLLT3, COL6A2, ZNF710, MTDH, DCUN1D4, PDE4DIP, MAPRE3, ETV7, C10orf67, ARMC1, COQ5, ANGPTL4, SLC25A25, NAIF1, PAM,
HDGFL2, CNTF, OR2A42, ADAM17, SYTL5, FPR3, KNSTRN, ARHGAP28, ZCCHC9, CTHRC1, TNRC18, LOC100129484, CNIH1, CCDC9, APOA5, RDH12, MEIS2, RIIAD1, RAB27B, INTS7, HNMT, FRRS1, DTL, C12orf71, KIAA1549L,
CCDC126, ADIPOR1, GOLPH3L, CMIP, ZSCAN32, ZNF174, DNAJB1, OR2A1, NPRL2, CYB561D2, FAM222A, EPHB6, DAW1, COL21A1, CLK4, AKTIP, P2RY6, NEK9, RHOJ, PRKG1, IL17RE, HNRNPC, CRISPLD1, XKR9, WDR64,
LACTB2, MTF1, LRRC52, IL4R, KRTAP4-9, DCTN4, CYTH3, SLC30A10, MUSK, MMP3, KRABD4, ISOC2, BAIAP2, RAB38, OR2V2, EPRS1, CFLAR, CENPA, RNF5, MED20, BYSL, AGPAT1, GRHL2, PPIF, GSDMC,
CDIN1, ANO1, CHIC2, SCRN1, HRH1, GOLGA8N, EVI2B, CHRNA1, RCC2, KANK3, CCNJL, TMX1, CCT8, L2HGDH, DMAC2L, ANKRD17, F2RL1, PLAC1, ZNF281, SYS1, FABP6, TIMP4, MBOAT2, DMRT2, AZIN1,
CAPN1, AMPD3, ALKBH5, SRRM1, DNPEP, HAUS4, BATF, AGXT2, SLC8A1, CCDC61, PIGC, ITPKA, C1orf105, ZNF726, CRPPA, SUN3, LRCH3, DENND2B, C7orf57, SIX2, SH3TC2, S100A12, PI3, MUC22, GSDME,
SERPINB2, USP32, NADK, THEMIS2, PXT1, LGALSL, KCTD20, IL18R1, GOLGA8O, ASXL2, RTRAF, STX1A, TRIM56, RPUSD3, ITGB2, PLD1, PIM1, NFILZ, CDK11B, PLOD2, YJU2B, ADAM21, ZP3, HSPA2, CLDN14,
TCAF2, PDK4, NWD1, INPP4B, HKDC1, GAB2, SIRPB1, RBM27, MLLT1, CIC, VIP, RNF187, DNAAF3, SH2D5, RAB7B, LRRC17, DYNC1I1, CPA4, TAGLN3, GMCL2, TANC2, RAMP1, PLET1, OTUD5, GUCA2B,
EMC2, STRIP2, RAB15, GJA5, CDC42EP3, TGFBR2, PPP6R1, PAAF1, AGFG1, IFNA2, YY1AP1, XCR1, SIRPB2, SEPHS2, AMHR2, MAL2, FDPS, C4orf51, TBL1X, PARP15, HAS2, CHCHD5, ITPRIPL1, GOLGA8R, ELFN2,
CLSTN1, CD300A, SPTLC3, HEXIM2, ANKRD1, SERPINB4, KIAA0040, FHL2, BEST3, AKIRIN1, ZNF124, RNF212, RAB4A, MARS2, KDF1, GTF2IRD1, DGAT2, KPNA7, RABGEF1, GARIN2, CTTNBP2NL, CARD16, USP2, SPDYE1, PITHD1,
FBXO48, CYRIB, CCK, ATP11B, APLF, UGT1A6, SELENOI, NYNRIN, MARCHF2, ARG2, ADGRF3, ZNF703, ZMAT3, ARID5B, AHCY, IGSF10, TRAF1, RGS13, FLACC1, FAM43A, OR1C1, ESRRG, DCST2, DCST1, VGLL4,
SLC6A18, LAD1, ING1, ST3GAL5, LYG2, KMT5C, GPD1L, OR14K1, CRLS1, ZNF195, GOLGA8Q, GCFC2, ATP6V1C2, HNF4G, SMURF1, LAYN, CD46, YTHDC1, TMEM200C, RDH11, MBL2, ZHX2, SPTLC2, FGF1, SUGP2,
ERLN, ARMC6, ZBTB24, KLHL40, GAS2L3, COG1, USP35, SRSF9, KCTD21, DYNLL1, RIPK2, PTPRM, ARPC1A, UBR3, TMPRSS11D, METTL5, UPK3BL2, SPDYE2B, SPDYE2, S100A10, PEF1, CCDC190, NTAQ1, NPIPB5, NPIPB4,
NPIPB3, LTA4H, LPIN1, PLEK2, IL1RN, BMP6, ATL3, SCGB1D2, RBMX, IL6, VPS37C, ZNF701, TMPRSS11E, NPIPB12, ETS1, CX3CL1, RAD54B, MTRNR2L3, IL33R, FSBP, CMTM2, TNF, THAP4, TEX46, LTB,
ATG16L1, STYXL2, GPA33, CSNK1A1, CCDC125, PTPN2, PPIA, KCTD14, FOXK2, CAP2, APP, ZNF774, SLC35F3, SAMD9L, PLIN3, PHACTR4, CDS1, UGP2, SLAMF9, MED18, DYRK1A, A1CF, ERVFRD-1, TMC5, SERPINB1,
FAAP20, C5orf24, ZNF468, IL7, HNF4A, C19orf38, TRIQK, RAB24, PRELID1, F11R, B4GALT5, ZNF136, NPIPA5, SMIM3, RBM4, HSPB1, ZNF669, STEAP1B, RIPK1, PROS1, PLXNA4, MTHFD2, HRG, EXT1, SRI,
RASSF1, GPX7, ASXL1, RAB22A, DST, CPVL, CHN2, CALB2, MPHOSPH8, FADS3, CYB5A, OPN5, NFYC, ELK3, CCL20, ZBTB25, ZBTB1, UROS, FCRLB, CXCL9, BCCIP, ART3, ALOX5AP, TUBD1, TET3,
RPS6KB1, MYOM1, MELTF, LMTK2, HIP1R, CARD17P, ZNF503, LEP, LAMTOR4, JOSD1, GTPBP1, GLIPR1L2, CHRNA10, UBE2D1, NEU2, MED7, HEPHL1, TMEM53, RACK1, RAB5B, ARMH1, ZNF700, TGIF1, PDE4D, NAPG,
ADGRL3, MMP10, IGF2R, TMEM60, RPTN, PRKAB2, PHTF2, CLRN1, CHD1L, ACAP2, RFFL, MPZL1, AP1M1, ZNF438, ZNF335, FKBP9, AKAP6, UBE2F, MRPL37, MAP9, CYB5R5, CRISP3, CHKA, SPATA31G1, USP48,
TTC21B, TOP1, TMCO1, SCN4B, NAPRT, MROH6, METTL17, LCORL, KLHDC2, DLGAP5, TOP2A, RPN2, PPP3CB, PMEPA1, NNAT, MROH8, MKRN2OS, LOC100996750, KRTAP4-7, EIF2B2, BLCAP, SBK3, PLEKHG4, STYX, EML5,
DNAL1, C6orf132, TMCC1, MYD88, CREG1, ACAA1, SSBP2, SLC23A2, TGM2, DAAM1, CRYBG2, STK17A, SEMA5B, PSME4, MEIOB, RELL2, MAD2L1BP, LIMS1, HDAC3, GTPBP2, FKBP3, FANCM, ETFA, SCFD1, PARP1,
NR1H2, CDC14B, SPSB1, RNF220, HYCC1, DZIP3, COX6A1, CIP2A, UFSP1, TXNL1, PAK2, LMAN1, ACHE, YJU2, RABGGTA, OIT3, ANXA13, YAP1, PARP2, MAFK, FAM153B, ENDOD1, SPATS2L, PCNX4, FAM177A1,
DNASE1L3, TNFRSF11A, PRMT1, PCED1B, MTMR12, EPHA7, ENPP2, CSH2, AMIGO2, OTX1, SSU72, SLC3A1, PSENEN, LIN37, GKN1, COQ7, ARL8B, PTPRB, HOXA3, HESX1, FER, C1GALT1, APPL1, NAA20, MYH9
